Nfkbia (nuclear factor of kappa light polypeptide gene enhancer in B cells inhibitor, alpha)
Mus musculus, TransmiR v3, ChIP-seq

Level 1: binding at a predicted promoter (2):
mmu-mir-6236, mmu-mir-6938
